IBOPAMINE
Homo sapiens, Probes & Drugs

Targets (8):
- DRD1 (dopamine receptor D1): cellular pActivity 7.36
- ADRA2C (adrenoceptor alpha 2C): biochemical pActivity 5.08
- ADRA1A (adrenoceptor alpha 1A): cellular pActivity 6.88
- DRD3 (dopamine receptor D3): biochemical pActivity 6.12
- DRD2 (dopamine receptor D2): biochemical pActivity 4.55
- ADRA2A (adrenoceptor alpha 2A): cellular pActivity 5.46
- CACNA1C (calcium voltage-gated channel subunit alpha1 C): biochemical pActivity 4.75
- ADRB2 (adrenoceptor beta 2): cellular pActivity 5.0
